# AAAGAUU

Organism: Sus scrofa
Source: miEAA, miRBase Seed family mature

microRNAs (1):
ssc-miR-9833-5p
